Organism: Rattus norvegicus
Source: Rat Genome Database disease ontology annotations
Evidence codes: ISO sequence orthology; ISS sequence or structural similarity

Genes annotated directly (3):
- Kifbp (kinesin family binding protein): ISO from OMIM; ISO from CTD PMID:15883926; ISO from ClinVar PMID:15883926; 1 more
- Nek9 (NIMA-related kinase 9): ISO from ClinVar PMID:25741868
- Ski (Ski proto-oncogene): ISO from ClinVar PMID:15979919; ISO from ClinVar PMID:16199547; ISO from ClinVar PMID:17576681

Disease: Goldberg-Shprintzen syndrome
A syndrome characterized by intellectual disability, specific facial gestalt and Hirschsprung's disease and that has material basis in homozygous mutation in the KIAA1279 gene on chromosome 10q21.1.
Identifier: DOID:0060481
Synonyms: Goldberg-Shprintzen megacolon syndrome; GOSHS; KIFBP-related disorder
Parent terms: is a autosomal recessive disease; is a Hirschsprung's disease; is a syndrome; is a Craniofacial Abnormalities
